Disease: developmental and epileptic encephalopathy 67
Species: Saccharomyces cerevisiae S288C
Database: Alliance of Genome Resources disease annotations
Description: A developmental and epileptic encephalopathy characterized by onset in the first months of lifes of seizures, global developmental delay with impaired motor and intellectual development, poor or absent speech, movement disorders, and stereotypic or autistic behavior that has material basis in heterozygous mutation in the CUX2 gene on chromosome 12q24.11-q24.12.
Identifier: DOID:0112203
Synonyms: CUX2-related condition; DEE67; early infantile epileptic encephalopathy 67; EIEE67
Parent terms: is a early infantile epileptic encephalopathy; is a autosomal dominant disease; is a developmental and epileptic encephalopathy
Evidence codes: IEA electronic annotation

Associated genes (1):
- COY1 (CCAAT displacement transcription factor COY1): implicated via orthology, IEA based on CUX2 (Hsa)
